Organism: Mus musculus
Source: MSigDB 2026.2.Mm, GO cellular component

Members (185):
Acacb Acad9 Afg3l1 Afg3l2 Agk AK157302 Apoo Apool Aurkaip1 Bax Chchd1 Chchd10 Chchd3 Chchd6 Clpx Dap3 Dna2 Dnajc11 Dnajc15 Dnajc19 Ecsit Etfa Etfb Etfdh Fxn
Gadd45gip1 Gm45799 Grpel1 Grpel2 Hadha Hadhb Hsd17b10 Immp1l Immp2l Immt Isca1 Isca2 Iscu Lyrm4 Mcu Mcub Mfn1 Micos10 Micos13 Micu1 Micu2 Micu3 Mpc2 Mrpl1 Mrpl10
Mrpl11 Mrpl12 Mrpl13 Mrpl14 Mrpl15 Mrpl16 Mrpl17 Mrpl18 Mrpl19 Mrpl2 Mrpl20 Mrpl21 Mrpl22 Mrpl23 Mrpl24 Mrpl27 Mrpl28 Mrpl3 Mrpl30 Mrpl32 Mrpl33 Mrpl34 Mrpl35 Mrpl36 Mrpl37
Mrpl38 Mrpl39 Mrpl4 Mrpl40 Mrpl41 Mrpl42 Mrpl43 Mrpl44 Mrpl45 Mrpl46 Mrpl47 Mrpl48 Mrpl49 Mrpl50 Mrpl51 Mrpl52 Mrpl53 Mrpl54 Mrpl55 Mrpl57 Mrpl58 Mrpl9 Mrps10 Mrps11 Mrps12
Mrps14 Mrps15 Mrps16 Mrps17 Mrps18a Mrps18b Mrps18c Mrps2 Mrps21 Mrps22 Mrps23 Mrps24 Mrps25 Mrps26 Mrps27 Mrps28 Mrps30 Mrps31 Mrps33 Mrps34 Mrps35 Mrps5 Mrps6 Mrps7 Mrps9
mt-Rnr1 mt-Rnr2 Mtx1 Mtx2 Mtx3 Mul1 Ndufab1 Ndufaf1 Nfs1 Pam16 Pdss1 Pdss2 Phb1 Phb2 Pmpca Pmpcb Pnpt1 Polg Polg2 Polrmt Ppif Prorp Ptcd3 Romo1 Samm50
Slc25a31 Slc25a4 Slc25a5 Smdt1 Spg7 Supv3l1 Timm10 Timm13 Timm17a Timm17b Timm21 Timm22 Timm23 Timm29 Timm44 Timm50 Timm8a1 Timm9 Tmem126b Tmem186 Tomm20 Tomm20l Tomm22 Tomm40 Tomm40l
Tomm5 Tomm6 Tomm7 Trabd Trmt10b Trmt10c Uqcc1 Uqcc2 Uqcrc1 Vdac1

Gene set: GOCC_MITOCHONDRIAL_PROTEIN_CONTAINING_COMPLEX
mitochondrial protein-containing complex
Exact source: GO:0098798
